ceramide translocation
Gallus gallus, Gene Ontology annotations

The movement of a ceramide molecule from one leaflet of a membrane bilayer to the opposite leaflet.

Identifier: GO:0099040
Parent terms: is a ceramide transport; is a sphingolipid translocation
Aspect: biological process
Evidence codes: IEA electronic annotation

Genes annotated directly (2):
- ABCA2 (ATP binding cassette subfamily A member 2): involved in, IEA
- ABCB1LA (ATP-binding cassette, sub-family B (MDR/TAP), member 1-like A): involved in, IEA
